DisGeNET Gene-Disease Associations
Organism: Homo sapiens
Source: Harmonizome
Gene-disease associations sourced from curated repositories, GWAS catalogues, animal models and the scientific literature

Malignant Granulosa Cell Tumor: CTNNB1, DICER1, FOXL2
Nonischemic Priapism: SMUG1
Pyruvate Dehydrogenase Phosphatase Deficiency: PDP1
  Pyruvate dehydrogenase phosphatase deficiency is a very rare subtype of pyruvate dehydrogenase deficiency (PDHD, see this term) characterized by lactic acidemia in the neonatal period. (Orphanet Rare Disease Ontology, Orphanet_79246)
Cystic Fibrosis Modifier 1: SLC26A9, SLC6A14, SLC9A3, TGFB1
Adult Intracranial Germ Cell Tumor: TP53
Cerebral Cavernous Malformations 1: CCM2, KRIT1, MMP3, PDCD10, TGFBR2
Neoplasm Of Ampulla Of Vater: CALR
High Axial Triradius: CREBBP, EP300
Gastrointestinal Hypomotility: ANO1
Ocular Melanosis: BAP1, PLCB4
Atypical Follicular Adenoma: CCND1
Conjunctivitis, Giant Papillary: GYPC
Progressive Brain Disease: CLN5, DNAJC5
Axial Myopia: IGF1, LUM, MET, PHEX
Urinary Tract Inflammation: TLR4
Epithelioid Sarcoma Non-Metastatic: SMARCB1
Neuroendocrine Neoplasm Of Lung: GHRL
Diffuse Cerebral Sclerosis Of Schilder: ABCD1, AIMP1, IFNB1, POLG
Pinguecula: LDLR
Ecthyma: COL6A2, CSF3, PDGFC, SLC26A4
Polymicrogyria, Bilateral Perisylvian, Autosomal Recessive: ADGRG1
Immunodeficiency-Centromeric Instability-Facial Anomalies Syndrome: CDCA7, DNMT3B, HELLS, PTPRC, ZBTB24
Keratitis, Hereditary: ELP4, PAX6
Donnai-Barrow Syndrome: LRP2, MCF2L
  Donnai-Barrow syndrome (DBS) is a rare, often severe, multiple congenital malformation syndrome with typical facial dysmorphism, ocular findings, hearing loss, agenesis of the corpus callosum, and variable intellectual disability. Congenital diaphragmatic hernia (CDH) and/or omphalocele are common (see these terms). (Orphanet Rare Disease Ontology, Orphanet_2143)
Malignant Granular Cell Tumor: BRD7, CD68, SMUG1
Attention Deficit-Hyperactivity Disorder, Susceptibility To, 7: TPH2
Disseminated Due To Other Mycobacteria: IFNA1, IFNA13, STAT1
Complicated Atherosclerosis: EDN1
Other Congenital Ichthyosis: GJB2
Hereditary Spastic Paralysis, Infantile Onset Ascending: ALS2, SPAST
